# mitf

Organism: Homo sapiens
Source: Harmonizome dataset GeneRIF Biological Term Annotations
Set type: biological term
Association: gene-biological term associations from literature-supported statements describing functions of genes
Measurement: association by literature curation

microphthalmia-associated transcription factor. This gene encodes a transcription factor that contains both basic helix-loop-helix and leucine zipper structural features. It regulates the differentiation and development of melanocytes retinal pigment epithelium and is also responsible for pigment cell-specific transcription of the melanogenesis enzyme genes. Heterozygous mutations in the this gene cause auditory-pigmentary syndromes, such as Waardenburg syndrome type 2 and Tietz syndrome. Alternatively spliced transcript variants encoding different isoforms have been identified. [provided by RefSeq, Jul 2008] (NCBI Entrez Gene Database, 4286)

Genes (82):
- PTGS2 (prostaglandin-endoperoxide synthase 2)
- PATZ1 (POZ/BTB and AT hook containing zinc finger 1)
- MIR340 (microRNA 340)
- CTNNB1 (catenin beta 1)
- TYR (tyrosinase)
- MIR211 (microRNA 211)
- SOX10 (SRY-box transcription factor 10)
- PMEL (premelanosome protein)
- SMARCD3 (SWI/SNF related BAF chromatin remodeling complex subunit D3)
- ATF2 (activating transcription factor 2)
- JUN (Jun proto-oncogene, AP-1 transcription factor subunit)
- POU3F2 (POU class 3 homeobox 2)
- PPARGC1B (PPARG coactivator 1 beta)
- HINT1 (histidine triad nucleotide binding protein 1)
- SOX2 (SRY-box transcription factor 2)
- PRMT5 (protein arginine methyltransferase 5)
- TBXT (T-box transcription factor T)
- USP13 (ubiquitin specific peptidase 13)
- SMURF2 (SMAD specific E3 ubiquitin protein ligase 2)
- AXL (AXL receptor tyrosine kinase)
- STAT3 (signal transducer and activator of transcription 3)
- RAB27A (RAB27A, member RAS oncogene family)
- HDAC7 (histone deacetylase 7)
- SMARCA4 (SWI/SNF related BAF chromatin remodeling complex subunit ATPase 4)
- VWA5A (von Willebrand factor A domain containing 5A)
- MAPK3 (mitogen-activated protein kinase 3)
- KIT (KIT proto-oncogene, receptor tyrosine kinase)
- MIR675 (microRNA 675)
- MLANA (melan-A)
- IGF2BP1 (insulin like growth factor 2 mRNA binding protein 1)
- OTX2 (orthodenticle homeobox 2)
- CREB1 (cAMP responsive element binding protein 1)
- MC1R (melanocortin 1 receptor)
- SNAI2 (snail family transcriptional repressor 2)
- BCL2 (BCL2 apoptosis regulator)
- PIAS3 (protein inhibitor of activated STAT 3)
- CCND2 (cyclin D2)
- CDKN1A (cyclin dependent kinase inhibitor 1A)
- MARK3 (microtubule affinity regulating kinase 3)
- GJB2 (gap junction protein beta 2)
- DIAPH1 (diaphanous related formin 1)
- MET (MET proto-oncogene, receptor tyrosine kinase)
- TYRP1 (tyrosinase related protein 1)
- NFKB1 (nuclear factor kappa B subunit 1)
- CDKN2A (cyclin dependent kinase inhibitor 2A)
- MIR148A (microRNA 148a)
- SMARCA2 (SWI/SNF related BAF chromatin remodeling complex subunit ATPase 2)
- BRAF (B-Raf proto-oncogene, serine/threonine kinase)
- MITF (melanocyte inducing transcription factor)
- SOX9 (SRY-box transcription factor 9)
- BIRC7 (baculoviral IAP repeat containing 7)
- GPNMB (glycoprotein nmb)
- NFATC1 (nuclear factor of activated T cells 1)
- BEST1 (bestrophin 1)
- MIR137 (microRNA 137)
- SERPINF1 (serpin family F member 1)
- TRPM1 (transient receptor potential cation channel subfamily M member 1)
- PRKAA1 (protein kinase AMP-activated catalytic subunit alpha 1)
- HIF1A (hypoxia inducible factor 1 subunit alpha)
- USF1 (upstream transcription factor 1)
- EZH2 (enhancer of zeste 2 polycomb repressive complex 2 subunit)
- TFAP2E (transcription factor AP-2 epsilon)
- PTEN (phosphatase and tensin homolog)
- MIR182 (microRNA 182)
- BCL6 (BCL6 transcription repressor)
- MIR330 (microRNA 330)
- PAX3 (paired box 3)
- IRF4 (interferon regulatory factor 4)
- MIR101-1 (microRNA 101-1)
- AKT1 (AKT serine/threonine kinase 1)
- TYRO3 (TYRO3 protein tyrosine kinase)
- MAX (MYC associated transcriptional regulator X)
- DCT (dopachrome tautomerase)
- MIR204 (microRNA 204)
- TGFB1 (transforming growth factor beta 1)
- MYC (MYC proto-oncogene, bHLH transcription factor)
- PPARGC1A (PPARG coactivator 1 alpha)
- GSK3B (glycogen synthase kinase 3 beta)
- TFE3 (transcription factor binding to IGHM enhancer 3)
- EP300 (EP300 lysine acetyltransferase)
- CTSK (cathepsin K)
- APEX1 (apurinic/apyrimidinic endodeoxyribonuclease 1)
